# gingival overgrowth

Organism: Homo sapiens
Source: Harmonizome dataset HPO Gene-Disease Associations
Set type: phenotype
Association: gene-phenotype associations by mapping disease genes to disease phenotypes
Measurement: association by data aggregation

Genes (70):
ABCA5, ABCC9, ADAMTS2, AGA, AKT1, ANTXR2, BAZ1B, CCBE1, CD96, CLIP2, COL3A1, CTSC, DHCR7, ELN, FAM20A, FAM20C, FAT4, FGF3, FGFR2, GLB1, GNAQ, GTF2I, GTF2IRD1, IDUA, INSR,
KLLN, LBR, LIMK1, MAN2B1, MGAT2, MMP14, MMP2, MT-CO1, MT-CO2, MT-CO3, MT-ND1, MT-ND4, MT-ND5, MT-ND6, MT-TF, MT-TH, MT-TL1, MT-TQ, MT-TS1, MT-TS2, MT-TW, NFIX, NOTCH3, PDGFRB, PIGA,
PIK3CA, PLG, PTEN, RFC2, RIN2, RMRP, ROR2, SC5D, SDHB, SDHC, SDHD, SH3PXD2B, SLC17A5, SOS1, TBL2, TMCO1, TNXB, UBB, VPS13B, WNT5A

Link: http://compbio.charite.de/hpoweb/showterm?id=HP:0000212
